GOBP_RETINAL_ROD_CELL_DEVELOPMENT
Homo sapiens, MSigDB 2026.2.Hs, GO biological process

retinal rod cell development

Exact source: GO:0046548

Members (6):
- NRL (neural retina leucine zipper)
- RORB (RAR related orphan receptor B)
- SAMD7 (sterile alpha motif domain containing 7)
- BBS4 (Bardet-Biedl syndrome 4)
- RP1 (RP1 axonemal microtubule associated)
- SAMD11 (sterile alpha motif domain containing 11)
